Organism: Homo sapiens
Source: ChEA3 tissue library, lymphatic
Content: genes co-expressed with the factor in samples of this tissue

Co-expressed genes (300):
LTO1, TCEANC2, ERICH1, METTL8, ZSCAN30, PHF14, DHFR2, ZNF766, GABPB2, ZNF791, PRKCB, BOD1L1, SNX29P1, ZNF793, RUNDC1, PKNOX2, AC097721.1, CD180, RP11-876N24.1, CHD7, FTO, HRK, CTD-2245F17.3, SOX11, FTH1P2,
BCL11A, ZFP62, MPV17L, GAPT, RPL12P16, ARID4A, ZFP14, MFAP1P1, CCDC191, SLC35E3, PEX26, RNFT2, MS4A14, SP140, ZSCAN2, FABP7P1, CNTRL, RILPL2, IL24, STRBP, ZNF439, MPHOSPH8, METTL16, RSBN1L, IKZF3,
QRSL1, HERC2P8, ZNF8, SLC2A11, GDF11, VHL, BCAS4, SP140L, OTUD3, HERC2P5, HNRNPH1, YES1P1, ZNF101, FAM177B, TMEM192, SEC62, ZNF737, WDR5B, PTCD2, RP11-756G12.1, FCHSD2, ATRX, PDCL3P4, ZNF708, KRABD5,
ZNF594, TRIM60P18, HNRNPH1P1, PAX5, CHMP7, UIMC1, MS4A1, RPP14, TVP23A, TLR10, MED28, NPM1P25, GTF2IRD2, RIC3, PARP15, RALGPS2, RP13-395E19.4, OR56B1, CYB5R5, TLR7, ZNF860, ARID1B, DHX36, ZNF169, ZNF527,
LRCH3, CARF, ZC3H8, TLR6, ZNF253, GRAPL, OR52B3P, RHOXF2, ADAMTS7P4, POU2F2, LL22NC03-22A12.9, AP003068.18, GRK3, MARCHF1, TRMT10B, ESCO1, ZNF621, AGO3, GOSR1, PRR36, LYRM7, MTND2P15, CTC-281F24.3, XPO6P1, MTND6P22,
MTERF4, CCDC112, STK17A, ZNF506, DDX46, LPAR5, UPF2, ATP2B1, PNISR, PCMTD1P7, BCL2, ANKRD11, PPM1K, P2RX5-TAX1BP3, ZNF320, CYBB, MAPKAPK5, TERF2, ZNF70, NBPF25P, BANK1, TSLIG3C, FAM133B, BLK, RGS7,
TRIM38, AP4S1, ZNG1F, PRPF3, GM2A, SFPQ, RP11-810D13.1, ZNF875, BTK, SNRNP35, ZNF587, ZNF418, SLC5A10, METTL2B, ANKHD1, ZNF382, SWAP70, TNR, ARF4P4, ZKSCAN1, TUT4, GRIK3, RP11-454P7.1, ZNF395, GMEB1,
TMEM266, ZNF616, TADA2A, UPF3A, OSBPL10, AP005901.1, ZNF587P1, LAX1, TAF15, NUAK2, KDM4B, PTMAP1, NBPF13P, RAB3IP, DYNC2I1, PDE7A, DNMT3A, DCAF16, SUDS3P1, NAGK, ZNF780B, KMT5B, RHBDD1, ZSCAN29, PDCD7,
LRRC37A2, MTND4P26, ZNF107, CBFA2T3, TNRC6A, ZNF665, RP11-305B6.1, HNRNPA3, STX7, CDK13, AIM2, OPA3, RRP15, ZNF740, RPAIN, SECISBP2, BTBD6P1, CTB-133G6.1, KLHL33, HINFP, MTND1P20, CEPT1, UTP23, RP11-1029F8.1, NPIPB3,
FCMR, WDR33, TMEM268, RPL7P1, MFHAS1, DEPDC5, RP11-461G12.2, OR7E46P, RP11-325P15.1, UBXN7, CEP104, ZNF623, C15orf40, ANP32A, ZNF556, STAG3L2, HLA-DQA1, ZNF347, CEP250, BRD4, LHX2, XKR9, HLA-DMB, ZNF836, SF3B1,
ZNF264, ATG12, ZNF43, ST6GAL1, CD79B, TRIM72, ZNF431, TRIM56, XPNPEP3, DUSP22, RUFY3, TRIM41, ZNF554, RPL21P129, ZNF804A, OSBPL2, YTHDC1, SNX29P2, ZNF713, PGBD4, TNFRSF13C, TUNAR, NRDE2, ANKLE2, METTL21A,
HPS4, TTF1, IGLV3-9, ZNF714, ERV3-1, ARL17B, KPNA5, LRRN2, C1QBPP2, RAB11FIP4, CD37, ZNF440, SUDS3, HNRNPA2B1, OR6L2P, PPIG, SLC52A1, C2orf81, PTPRJ, FNBP4, ZNF546, L2HGDH, RP11-330H6.5, PRAG1, HMGN1P37

Transcription factor: ZNF397 (zinc finger protein 397)
